# phospholipid scramblase activity

Organism: Homo sapiens
Source: miEAA, miRPathDB GO Molecular function mature

microRNAs (1):
hsa-miR-26a-1-3p
